Gene list: LC1SQSF
Species: Homo sapiens
Database: Harmonizome dataset CCLE Cell Line Gene CNV Profiles
Description: A immortal human cell line cell that has the characteristics: Lung Cancer-1/squamous, serum-free cultured (Cell Line Ontology, CLO_0050066)
Set type: cell line
Association: gene-cell line associations by copy number variation of gene across cell lines
Measurement: copy number variation by microarray

High copy number (981):
NLGN1 SERPINI2 ZBBX PDCD10 LRRC77P SERPINI1 GOLIM4 MIR551B BDH1 DLG1-AS1 MIR4797 FYTTD1 RPL35A LMLN BRCA1 SYT16 GABRR3 MIR922 RUBCN MGC2889 OPA1-AS1 ATP13A5 PLAAT1 ATP13A3 GP5
LSG1 ATP13A3-DT HES1 LINC00887 CPN2 LRRC15 FAM43A TMEM44-AS1 TMEM44 PAK2 CEP19 SENP5 MELTF-AS1 PIGX MELTF LOC100507391 NCBP2AS2 NCBP2 NRROS PIGZ EGFEM1P LRCH3 DRC9 ANKRD18DP PCYT1A
LINC00885 TM4SF19 DYNLT2B TM4SF19-DYNLT2B RNF168 UBXN7 SLC51A ZDHHC19 SMCO1 TNK2 WDR53 PYDC2 CCDC50 ACAP2 WDR49 SLC25A51P1 OPA1 LOC647323 DPPA2P3 XXYLT1 LGSN GMNC UTS2B OSTN GPR160
LRRC34 LOC100128164 SAMD7 SEC62 LRRIQ4 EPB41L4A-AS1 SNORA13 EPB41L4A-AS2 NREP-AS1 DLG1 ECT2 NCEH1 SPATA16 FBN2 MIR4429 MIR548A2 OR5H1 OR5AC2 OR5H14 OR5H15 SNORA74A SNHG4 LRRC31 SRP19 DCP2
REEP5 S100B SNX24 PRDM6 SNCAIP LOC100505841 PPIC SNCAIP-AS3 APC SPMIP10 PHAX DTWD2 HSD17B4 FAM170A PRR16 TNFAIP8 GRAMD2B ZNF474 SRFBP1 FTMT ALDH7A1 TMEM212 CBLB CEP120 CSNK1G3
ALCAM IL1RAP CXXC5 UBE2D2 PTP4A1 PHF3 EPB41L4A MATR3 PAIP2 MEGF10 CTXN3 PRRC1 MARCHF3 C5orf63 LMNB1 GHSR TNFSF10 ECSCR STING1 DMXL1 E2F6 DNAJC18 SLC23A1 MZB1 SPATA24
PROB1 ETF1 SNORD63 HSPA9 IK CD14 MIR3655 WDR55 DND1 NDUFA2 TMCO6 ZMAT2 VTRNA1-3 VTRNA1-1 HARS2 VTRNA1-2 HARS1 LINC00570 ROCK2 SNX2 ARL14EPL ATG12 CDO1 LOX PLD1
SLC12A2-DT SLC12A2 ATP13A4 SNAR-I STON2 RPL22L1 MIR569 EIF5A2 ZNF608 MYNN ACTRT3 TERC LOC220729 STARD4-AS1 NREP PCDHB3 PCDHB2 PCDHB1 PCDHB19P PCDHB15 PCDHB18P PCDHB14 PCDHB7 PCDHB4 PCDHB13
PCDHB11 PCDHB12 PCDHB5 PCDHB8 PCDHB16 APBB3 SLC35A4 EIF4EBP3 SRA1 HMHB1 LRRTM2 MIR3125 IGIP SIL1 FLJ16171 MIR4634 MSX2 LVRN SEMA6A POTEF PSD2 DRD1 SFXN1 CPLX2 SLC7A14
HRH2 FNDC3B GMCL2 HNRNPAB PHYKPL SLC2A2 TNIK CLDN11 FBXO45 FGF12 PCDHA12 PCDHAC1 PCDHA13 PCDHAC2 LINC00992 PCDHB9 PCDHB10 SLC25A2 TAF7 PCDHGB8P PCDHGC5 PCDHGC4 PCDHGC3 GNPDA1 RNF14
PCDHGA10 PCDHGA11 PCDHGB5 PCDHGB6 PCDHGB7 PCDHGA9 PCDHGB1 PCDHGB2 PCDHGB4 PCDHGA12 PCDHGB3 PCDHGA7 PCDHGA4 PCDHGA5 PCDHGA8 PCDHGA1 PCDHGA3 PCDHGA6 PCDHGA2 PCDHB17P PCDHB6 LOC729080 PCDH12 DELE1 ANKHD1-EIF4EBP3
ANKHD1 SLC4A9 ARHGAP26-AS1 SPRY4 GREB1 NTSR2 MIR4262 MIR5197 EBLN3P NDFIP1 ARHGAP26 NR3C1 APOD CTNNA1 PCNP TRMT10C PURA TRIB2 NRG2 NXT2 GUCY2F ZBTB11-AS1 CCDC200 TMEM106A RPL24
ZBTB11 PDCL3P4 CEP97 NXPE3 AP3S1 NFKBIZ LOC152225 ALDH1B1 IGFBPL1 FAM95C FAM201A ANKRD18A KCTD16 CLK4 ZNF354A ZNF454 AACSP1 ZNF879 ZFP2 ZNF354C GRM6 PPP1R2 COL8A1 MCC LRATD1
NBR1 KIAA1191 CLTB ARL10 HIGD2A NOP16 CDC50CP TOMM5 MB21D2 LOC100505658 ARAP3 RELL2 HDAC3 FCHSD1 RNF44 FAF2 DIAPH1 LOC202181 PCDH1 CYSTM1 PFDN1 MIR4476 ZBTB5 ZCCHC7 MIR4475
HBEGF POLR1E LOC100506474 SNORD96B MIR3978 KCNE5 PSMD10 ACSL4 MIR1298 B4GALT7 SKIL PRKCI LNP1 SHB MIR4540 ZPLD1 CNTNAP3 LINC00273 EXOSC3 SLC25A51 DCAF10 AQP3 RIPK2 NHP2 RMND5B
PROP1 RUFY1 HNRNPH1 ZNF354B LOC728554 SIMC1 NOL6 TRA2B IGF2BP2-AS1 TOMM70 DGKG LINC00910 MIR3921 ARB2BP SENP7 LOC253573 WARS2 TBX15 FRMPD1 CDHR2 ADAM30 MAML1 CANX GRHPR ETV5
PDZK1 FBXO10 IMPG2 TRMT10B LPIN1 MIR1911 TMEM164 CAPN6 RTL9 CRIPTO3 ATG4A COL4A6 DCX IRS4 TSC22D3 VSIG1 SNORA35 MIR764 MIR1264 MIR1912 TRPC5OS TRPC5 MIR4329 AMOT TMEM215
CD160 OSGIN2 H2BP1 FCGR1BP DDX41 TMED9 PDLIM7 DOK3 FAM193B MAP3K13 GPHRA NMRAL2P TMEM207 CLDN16 LINC00622 ZCCHC12 DOCK11 ADIPOQ-AS1 NIT2 N4BP3 TBC1D23 SUGT1P1 ANKRD18B COL23A1 IGF2BP2
CLDN1 SQSTM1 MGAT4B MIR1229 LTC4S MRNIP TBC1D9B LOC643201 ZNF697 SNCB MIR4281 EIF4E1B NBPF7P REG4 TSPAN17 HMGCS2 GRK6 SLC34A1 PRR7 PFN3 PRR7-AS1 F12 RGS14 LMAN2 NOTCH2
DBN1 CMSS1 FILIP1L TMEM45A PHC3 SENP2 LOC100507387 RUMY2 ABI3BP MIR448 TFRC EHHADH-AS1 EHHADH AMMECR1 MID2 CHRDL1 TMEM64 ALG13 CALB1 DECR1 LINC00534 TEX13B ADIPOQ SNORD2 KNG1
TMEM41A LIPH NBN LPP-AS2 FLJ42393 COMMD10 RTP1 DNAJB11 LONRF3 CUL4B IL13RA1 WDR44 MIR1277 MCTS1 CT83 SLC6A14 CT47B1 GLUD2 CT47A6 CT47A5 CT47A4 CT47A2 CT47A3 CT47A12 CT47A11
CT47A10 CT47A1 CT47A9 CT47A8 CT47A7 C1GALT1C1 GPRIN1 AHSG FETUB PCDHA11 MAPK9 MIR340 RASGEF1C RNF130 SPATA31J1 EMBP1 CRYGS TBCCD1 ST6GAL1 HAO2 P3H2 HSD3B2 HSD3B1 HK3 FGFR4
ZNF346 PRELID1 RAB24 MXD3 NSD1 LHFPL1 ADAMTS2 UIMC1 CLTA CCIN MELK NECAB1 SLC6A10P BMP8A OR5H6 FAM153B GNE SNORA81 SNORA4 MIR1248 SNORA63 EPHB3 PIP4P2 C8orf88 RTP4
RPL39L MASP1 SST RTP2 MAGEF1 FAM153CP SOWAHD SNORA69 RPL39 RHOXF1 TMEM255A NKAPP1 NKRF UPF3B ZBTB33 MIR766 SEPTIN6 RNF113A AGTR2 NDUFA1 ATP1B4 ANXA2P2 PTENP1 BCL6 LOC100131635
SNORD66 THPO CHRD FAM131A CLCN2 POLR2H PRSS3 GFPT2 LINC00847 HEIH MGAT1 ZFP62 DDAH1 OR5K1 CLDND1 OR5K2 GPR15 CPOX UNC5A ST3GAL6-AS1 OR2Y1 HSD3BP4 PHGDH UPK3B RECK
MIR944 ABCF3 DVL3 AP2M1 HTR3D ABCC5-AS1 EIF2B5 ABCC5 HTR3E GLIPR2 VPS8 OR5K4 OR5K3 ALG3 VWA5B2 MIR1224 CAMK2N2 ECE2 RNF38 OR5H2 RNF115 C3orf70 SERTM2 COL4A5 SCGB3A1
PRPS1 FLT4 PARL MAP6D1 EIF4A2 RFC4 OR2S2 SDHAP1 LPP PSMD2 EIF4G1 UBE2A SLC25A5-AS1 LAMP2 SLC25A5 STEEP1 PGRMC1 FAM221B HINT2 SPAG8 TMEM8B SPAAR OR13J1 HRCT1 CNOT6
TAF1L TP53TG3D ST3GAL6 MORC4 FAR2P1 RTL4 HTR3C TPRG1-AS2 TPRG1 CBY3 PAK3 MSMP RBM41 DNAAF6 NUP62CL NPR2 PDE4D TLN1 TPM2 CREB3 CA9 RGP1 GBA2 KLHL24 MAGT1
PGAM4 COX7B ATP7A CES1P1 HTR2C KIAA1210 SNORD121A UBE2R2 UBAP1 RUSC2 CIMIP2B NBAS DCBLD2 PEX5L MIR4667 TESK1 CD72 YEATS2 KHDRBS2 PLS3 SPATA31F2P NAALADL2 MCCC1 DCUN1D1 ATP11B
UBE2MP1 LINC00879 B3GNT5 LAMP3 KLHL6 DCAF12 BTNL9 ATRX BTNL8 SLC25A43 ATP8B5P LUZP4 RBMXL3 ATOSB VCP PIGO FANCG STOML2 NKAP KLHL13 UBAP2 USP13 NDUFB5 MRPL47 ACTL6A
KIF24 DDX1 MIR4638 TRIM41 SNORD96A SNORD95 RACK1 PHF24 SPATA31G1 DNAJB5 TTC14 CCDC39 SIT1 MFN1 ZNF639 GNB4 RMRP CCDC107 ARHGEF39 KCNMB3 TRIM52 HRG NUDT2 FGF16 PAX5
UNC13B IL13RA2 DNAJC19 FXR1 ZMAT3 MYORG SNHG33 MCF2L2 TBL1XR1 LRCH2 RNA5SP411 AKAP14 TRIM7 GRIA3 GALT CCL27 CCL21 SPATA31F1 CCL19 IL11RA FLJ46066 SOX2 FAM219A DNAI1 ENHO
SPMIP6 SOX2-OT CNTFR LINC02167 LGALS9B OR2V2 BTNL3 OR2V1 LOC100129520 SIGMAR1 CNTFR-AS1 ARID3C RPP25L DCTN3 LINC01014 LINC00578 MUC4 FAM153A NSUN3 KCNMB2 CDRT15L2 DHFR2 TFG HSPA6 STX19
ARL13B ARL6 MIR548AA2 MIR548D2 ADGRG7 OCRL APLN SMCR5 SMARCA1 STAG2 SH2D1A RIOX2 CRYBG3 ACTRT1 FCGR2A TMEM11 MTRNR2L1 NATD1 S100A12 LOC390705 FLJ36000 RPL31P11 MIR33B SREBF1 CCDC144CP
MIR548M ZNF280C RAB33A SASH3 SLC25A14 DCAF12L1 PRR32 XIAP TAF9B USP22 KRT16P3 DHRS7B CCDC144NL MIR384 TOM1L2 GPR174 ITM2A MIR4328 P2RY10 TBX22 CYSLTR1 LPAR4 RTL3 TENT5D BCORL1
ELF4 AIFM1 ZDHHC9 XPNPEP2 RBMX2 GPR119 DCAF12L2 THOC2 MIEF2 SMCR8 SHMT1 KCNJ18 KCNJ12 NFIA MAP2K3 FCGR3A PABPC1P2 FOXO3B SACK1G FBXW10 TVP23B UTP14A PGK1 FLII ATPAF2
GID4 ALKBH5 LLGL1 MYO15A DRG2 TOP3A ZEB2-AS1 SPECC1 KRTAP4-7 PRPSAP2 DRC3 SH3BGRL HMGN5 RAI1 AKAP10 GRIN2A ARHGAP15 MYCN MYCNOS HAPSTR1 MAGEE2 TTC3P1 KRT17P5 SLC5A10 TRIM16L
ACVR2A ORC4 RGPD4 TBC1D28 FAM27E5 BRWD3 ALDH3A1 PROS1 KYNU TMEM186 OR4F17 ZNF267 PCDHA10 ZNF286B ARMC5 COX6A2 ZNF843 SLC5A2 TGFB1I1 ITGAD PMM2 CARHSP1 TEX41 EVPLL SEC22B
ULK2 SLC47A2 ALDH3A2 TMEM114 METTL22 TGIF2LX ABAT AHSP YBX3P1 ATF7IP2 RUSF1 ITGAX ITGAM OTX1 LOC100132215 DBIL5P2 KRABD5 BCKDK PYDC1 PRSS36 FUS KAT8 PRSS8 PYCARD TRIM72
LINC02693 CLUHP3 CCT4 FAM161A GPR39 MIR5192

Low copy number (577):
BMP8B HESX1 SPATA12 ARHGEF3 DIS3L2 IL17RD OXCT2 METRNL TESK2 UGT2B17 ARHGAP25 OR4F21 PORCN SSX5 SCLT1 EBP FTSJ1 SSX3 UBE2E2 NKAIN2 PRKCG LINC01060 ITPKC INE1 ELK1
RBM3 ARAF USP11 SNORA11C NDUFB11 RBM10 SLC38A5 UBA1 UXT CFP MIR4769 CDK16 ZNF182 TIMP1 SYN1 UXT-AS1 WDR13 TBC1D25 EPAS1 GK TASL PPP1R15B GAGE12G GAGE12E PQBP1
GAGE1 SUV39H1 MAGIX PRICKLE3 CCDC22 GAGE12F PLP2 GPKOW GAGE12H WAS PIM2 RGN GAGE12I WDR45 GATA1 PCSK1N GLOD5 GAGE12J GAGE8 GAGE12B GAGE12D GAGE13 GAGE2D CXXC1P1 SLC35A2
GAGE4 CACNA1F JADE3 GAGE12C GAGE2E ZNF157 ERAS GAGE6 LINC01545 GAGE2A SYP GAGE2C GAGE2B GAGE5 PPP1R3F ZNF41 GAGE7 TIMM17B FOXP3 SSX1 NR0B1 TAB3 FTHL17 DOCK8-AS1 FAM47C
DPP10 OTX2-AS1 BACH1 DMRT3 DMRT2 DMRT1 ZNF674-AS1 OTUD5 RP2 CCDC120 TFE3 USP27X HDAC6 NUDT11 MIR188 MIR501 USP27X-DT CCNB3 MIR362 MIR532 MIR222 MIR502 MIR660 MIR500B BMP15
PAGE4 MIR221 KCND1 GRIPAP1 MIR500A PRAF2 ZNF674 GRM7 MAGEB16 H2AP CFAP47 CYBB XK DYNLT3 ARX SCARNA23 NYX DDX3X ATP6AP2 MPC1L CXorf38 MED14 LOC100132831 USP9X FRMD3
PAGE1 NUDT10 DGKK AKAP4 CHST7 ZNF81 PPP1R2C PRRG1 FAM47B GPR34 SPI1 SFMBT2 MIR5007 STXBP5-AS1 MGAT5 MAGEB4 VENTXP1 KRABD4 MAGEB6 MAGEB1 PPP4R3C MAGEB3 MAGEB2 SLC9A7 MID1IP1
RPGR OTC GPR82 XAF1 SLC16A13 RNASEK-C17orf49 MIR497 CLEC10A MIR195 LOC100506713 BACC1 MIR497HG SLC16A11 RNASEK ALOX12 BCL6B PLSCR3 ACADVL MIR324 CLDN7 PHF23 SLC2A4 ELP5 CTDNEP1 DVL2
GABARAP ASGR2 ASGR1 NLGN2 YBX2 TMEM256-PLSCR3 TMEM256 DPF3 XRCC4 TNK1 NEURL4 ACAP1 EIF5A GPS2 FUNDC1 DCAF8L1 MAGEB18 NDP MAGEB10 MAOA MAOB TMEM47 MIR548F5 RANGRF ARHGEF15
SLC25A35 RPL26 RNF222 LOC100128288 KRABD2 POLA1 TMEM95 ALOX12P2 FBXO39 TNFSF13 TNFSF12-TNFSF13 TNFSF12 POLR2A SLC35G6 DOCK8 DLG4 PRR20A PRR20D PRR20C PRR20B PRR20E CHRNB1 SPEM2 SPEM1 TMEM102
FGF11 KANK1 ZBTB4 VAMP2 TMEM107 MIR4521 BORCS6 CNTROB SPDYE4 CCDC42 ZNF385D TRAPPC1 KCNAB3 CHD3 LOC284023 SCARNA21 MFSD6L NAA38 CYB5D1 TMEM88 KDM6B RPL29P2 NDEL1 LANCL3 LUZP2
KCTD11 TEKT1 EFNB3 PDE1C HAPLN1 MYH10 PER1 AURKB HES7 ALOX12B MIR4314 GUCY2D ALOXE3 PIK3R5 PFAS PIK3R6 NBPF22P DCAF8L2 DIPK2B TSPAN7 ZNF596 WRAP53 SENP3-EIF4A1 EIF4A1 SNORA67
SNORD10 SNORA48 SENP3 LINC00324 CTC1 ALOX15B CFAP52 CCNH COX7C SNORD138 DUSP21 LINC01281 CASK MYH1 TMEM161B-DT MPDU1 CD68 ST8SIA4 EDIL3 MICU3 MIR9-2HG MIR9-2 GLP2R MIR4280 MIR583
RHOBTB3 ARSK GLRX GPR150 SPATA9 RFESD LINC01554 MYH4 NRSN2 LOC100133050 RGMB-AS1 RGMB LOC100289230 ERAP1 LIX1 LNPEP SKIC3 MIR3660 TRIB3 RIOK2 RBCK1 SLCO4C1 DEFB125 PPP2R2B SSX6P
CLCN5 ZNF630 EFHC2 DEFB129 DEFB128 DEFB132 ZCCHC3 C20orf96 PCSK1 TMEM161B SOX12 RPL23AP53 FAM174A CHD1 SOX15 CETN3 ERAP2 DEFB126 PAM FAM81B GPC6 DNAH2 SLCO6A1 RASA1 MYH13
MYH2 BCOR MEF2C POLR3G MBLAC2 CAST NR2F1 MIR2277 ADPGK-AS1 DHRS7C RCVRN CHD5 SOX1 SENP8 RNU6-71P NKAIN3 ARRDC3-AS1 ARRDC3 LYSMD3 GOLGA6B BBS4 MIR630 HIGD2B MYH8 STX8
HCN4 SAT2 NR2F1-AS1 ADPGK HEXA HEXA-AS1 USP43 TMEM202 GRAMD2A ULK4 DEFB127 FXR2 SHBG LINC00665 AKR1C2 REC114 INSYN1 CD276 TBC1D21 LOC100190986 NPIPB3 POU5F2 NTN1 VCAN ISLR2
LOC283731 ISLR STRA6 ATP1B2 STOML1 GOLGA6A NPTN CELF6 PKM NEO1 LOXL1-AS1 LOXL1 SLC7A5P2 PARP6 FAM219B MPI SLF1 SMG1P3 CYP11A1 LOC729739 CAMTA1 CYP1A1 EDC3 CLK3 SEMA7A
SCAMP2 DNM1P35 MIR4313 CIMAP1C MAN2C1 NEIL1 MIR631 GOLGA6D GOLGA6C COMMD4 SNX33 SNUPN IMP3 CSPG4 SAXO2 RPP25 COX5A PPCDC POU1F1 CHMP2B MIR4795 ADAMTS7P1 GOLGA6L10 ARID3B UBL7-DT
UBL7 FAM47A CPLX3 ULK3 MIR4513 CSK LMAN1L PRMT2IP FBXO22-AS1 FBXO22 UBE2Q2 HTR1F PTPN9 SCAMP5 MEX3B TBP LRP1B PSMB1 CHRNA5 PDCD2 CHRNB4 CHRNA3 CCDC33 ADGRV1 VGLL3 LOC154449
MIR4644 DLL1 FAM120B CYP1A2 MIR549A NRG4 STARD5 TMC3 CFAP161 RCN2 C6orf120 DYNLT2 PHF10 TSPAN3 AKR1C3 ERMARD EFL1 SIN3A IDH3A LOC645752 HYKK CRABP1 ACSBG1 SKIC8 DNAJA4
PSMA4 SHROOM4 ELL2 C3orf38 ZNF654 TYRO3P ETFA CEMIP ROS1 SWINGN ST20-AS1 BCL2A1 SLC8A1 ZFAND6 LINC00242 LINC00597 CTSH MORF4L1 ADAMTS7 HMG20A ARIH1 LOC253044 SRPX FAM157A GAS6-DT
ABHD17C MESD TLNRD1 MIR4514 IL16 RASGRF1 LINC00927 ST20 GAS6-AS1 CGGBP1 IREB2 CDC16 UPF3A THBS2 SH2D7 LOC91450 TBC1D2B LINGO1 GAS6 CPEB1 CRTC3 MIR184 ANKRD34C FAH TMEM255B
LINC00574
